Gene set: tricuspid
Species: Homo sapiens
Database: Harmonizome dataset GeneRIF Biological Term Annotations
Set type: biological term
Association: gene-biological term associations from literature-supported statements describing functions of genes
Measurement: association by literature curation

Genes (7):
SELP VCAM1 HSPB1 VEGFA VHL UTS2 PARP1
